Disease: class I glucose-6-phosphate dehydrogenase deficiency
Species: Homo sapiens
Database: GenCC gene-disease validity submissions
Identifier: MONDO:0018750

Genes (1):
- G6PD (glucose-6-phosphate dehydrogenase): supportive (x-linked, Orphanet) PMID:7577654
